# lamellipodium assembly

Organism: Mus musculus
Source: Gene Ontology annotations
Aspect: biological process
Evidence codes: IBA biological aspect of ancestor; IDA direct assay; IEA electronic annotation; IGI genetic interaction; IMP mutant phenotype; ISO sequence orthology; ISS sequence or structural similarity; TAS traceable author statement

Formation of a lamellipodium, a thin sheetlike extension of the surface of a migrating cell.

Genes annotated directly (38):
- Ablim1 (actin-binding LIM protein 1): acts upstream of or within, ISO PMID:22684256 | involved in, IBA
- Ablim2 (actin-binding LIM protein 2): involved in, IBA
- Ablim3 (actin binding LIM protein family, member 3): acts upstream of or within, ISO PMID:22684256 | involved in, IBA
- Ajuba (ajuba LIM protein): acts upstream of or within, IMP PMID:15728191
- Arhgef4 (Rho guanine nucleotide exchange factor 4): involved in, ISS; ISO
- Arhgef6 (Rac/Cdc42 guanine nucleotide exchange factor 6): involved in, IMP PMID:18325335; IBA; IEA
- Arhgef7 (Rho guanine nucleotide exchange factor): involved in, IMP PMID:18325335; IBA; IEA
- Capzb (capping actin protein of muscle Z-line subunit beta): acts upstream of or within, IMP PMID:15294161; IMP (occurs in hippocampal neuron) PMID:19806181
- Carmil1 (capping protein regulator and myosin 1 linker 1): involved in, ISS; IEA; ISO
- Ccdc88a (coiled coil domain containing 88A): involved in, ISS; IEA; ISO
- Cdh13 (cadherin 13): involved in, IEA; ISO
- Cyfip1 (cytoplasmic FMR1 interacting protein 1): acts upstream of or within, IDA PMID:14765121 | involved in, IBA
- Dmtn (dematin actin binding protein): involved in, IBA
- Fgd4 (FYVE, RhoGEF and PH domain containing 4): acts upstream of or within, IDA PMID:11527409
- Golph3 (golgi phosphoprotein 3): involved in, ISS; IEA; ISO
- Itgb1 (integrin beta 1 (fibronectin receptor beta)): involved in, ISO
- Kit (Kit proto-oncogene receptor tyrosine kinase): involved in, IDA PMID:10982396
- Nck1 (non-catalytic region of tyrosine kinase adaptor protein 1): acts upstream of or within, IMP PMID:12808099 | involved in, IEA
- Nck2 (non-catalytic region of tyrosine kinase adaptor protein 2): acts upstream of or within, IMP PMID:12808099 | involved in, IEA
- Nckap1 (NCK-associated protein 1): acts upstream of or within, IDA PMID:14765121; IMP (occurs in mesodermal cell) PMID:16831833
- Nup85 (nucleoporin 85): acts upstream of or within, IDA PMID:15995708
- P2ry12 (purinergic receptor P2Y, G-protein coupled 12): involved in, ISO
- Parvb (parvin, beta): involved in, ISS; IBA; IEA; ISO
- Pmp22 (peripheral myelin protein 22): acts upstream of or within, IMP PMID:25429154
- Ptpro (protein tyrosine phosphatase receptor type O): involved in, IMP PMID:20398064
- Pxn (paxillin): acts upstream of or within, IDA PMID:14636584
- Rac1 (Rac family small GTPase 1): acts upstream of or within, TAS PMID:12351724; IDA PMID:15728191 | involved in, IEA; ISO
- Rhod (ras homolog family member D): involved in, IEA; ISO
- S1pr1 (sphingosine-1-phosphate receptor 1): involved in, IMP PMID:11726541
- Sh2b1 (SH2B adaptor protein 1): acts upstream of or within, IDA PMID:11786545
- Spata13 (spermatogenesis associated 13): involved in, ISS; IBA; ISO
- Spef1 (sperm flagellar 1): involved in, ISS; ISO
- Vav2 (vav guanine nucleotide exchange factor 2): acts upstream of or within, IGI with Vav3 PMID:15728722
- Vav3 (vav guanine nucleotide exchange factor 3): acts upstream of or within, IGI with Vav2 PMID:15728722
- Vcl (vinculin): acts upstream of or within, IDA PMID:12473693
- Wasf2 (WASP family, member 2): acts upstream of or within, IMP PMID:12879075
- Wasf3 (WASP family, member 3): acts upstream of or within, IMP (occurs in oligodendrocyte) PMID:16723544
- Whamm (WAS protein homolog associated with actin, golgi membranes and microtubules): involved in, IEA; ISO

Further genes annotated to more specific terms (1):
Srgap2

Identifier: GO:0030032
Synonyms: lamellipodium biosynthesis; lamellipodium formation
Parent terms: is a lamellipodium organization; is a plasma membrane bounded cell projection assembly
Child terms with annotated genes: lamellipodium assembly involved in ameboidal cell migration (1)
